# hydralazine

Organism: Homo sapiens
Source: DSigDB
Evidence: text mining of abstracts

Genes named with it (9):
- HBB (hemoglobin subunit beta): PMID 21040805, 20922525, 24774732, 23902566, 21184033
- ALB (albumin): PMID 23415681, 20142565, 19686037, 21298056, 20375908, 24708836
- UBE2K (ubiquitin conjugating enzyme E2 K): PMID 21443060, 19775877, 23415681, 20102928, 21146547, 23584024
- DECR1 (2,4-dienoyl-CoA reductase 1): PMID 24125845, 23319593, 23920063, 20857126, 24126953, 19894030
- AGT (angiotensinogen): PMID 21293390, 21895524, 20558826, 23177972, 24343120, 20156432
- NR3C2 (nuclear receptor subfamily 3 group C member 2): PMID 23104102, 20556587, 22440899, 21190955, 20466668, 21878135
- MPO (myeloperoxidase): PMID 21590349, 21146547, 24276086, 20624360, 20624360
- NPHS1 (NPHS1 adhesion molecule, nephrin): PMID 22158111, 20142565, 23268284, 20375908, 19940106
- ACE (angiotensin I converting enzyme): PMID 23614867, 20334811, 24621868, 20156432, 24487585, 24783472
